Organism: Mus musculus
Source: Alliance of Genome Resources disease annotations
Evidence codes: IEA electronic annotation

Associated genes (1):
- Def6 (differentially expressed in FDCP 6): implicated via orthology, IEA based on DEF6 (Hsa)

Disease: immunodeficiency 87
A primary immunodeficiency disease that is characterized by a wide phenotypic variation and severity and that has material basis in homozygous mutation in the DEF6 gene on chromosome 6p21. Affected individuals usually present in infancy or early childhood with increased susceptibility to infections, often Epstein-Barr virus, as well as with lymphadenopathy or autoimmune manifestations, predominantly hemolytic anemia.
Identifier: DOID:0061057
Synonyms: IMD87; immunodeficiency 87 and autoimmunity
Parent terms: is a autosomal recessive disease; is a T cell deficiency; is a autoimmune disease
